Organism: Homo sapiens
Source: Harmonizome dataset GO Biological Process Annotations 2023
Set type: biological process
Association: gene-biological process associations from curated gene annotations
Measurement: association by literature curation

Genes (11):
CERS2 CNTF EPHA4 GRN OCRL PTN PTPRS RTN4R RTN4RL1 SCARF1 STK24

Gene list: regulation of axon regeneration
Any process that modulates the frequency, rate or extent of axon regeneration. (Gene Ontology, GO_0048679)
Link: http://amigo.geneontology.org/amigo/term/GO_0048679
